pelvic fin lepidotrichium
Danio rerio, Alliance of Genome Resources curated wild-type expression

Lepidotrichium which is part of the pelvic fin.

Identifier: ZFA:0001552
Synonyms: pelvic fin lepidotrichia; pelvic fin ray
Parent terms: is a lepidotrichium; part of pelvic fin skeleton
Aspect: zebrafish anatomy

Genes expressed here (2):
- bmp2b (bone morphogenetic protein 2b): (Larval:Days 21-29, RNA in situ) PMID:18833299
- shha (sonic hedgehog signaling molecule a): (Larval:Days 21-29, RNA in situ) PMID:18833299; (Larval:Days 21-29, RNA in situ) PMID:9753672
